# regulation of neuromuscular junction development (GO:1904396)

Organism: Caenorhabditis elegans
Source: WormEnrichr library Coexpression Predicted GO Biological Process 2018
Set type: genes predicted for the term from their co-expression with genes already linked to it

Genes (200):
flp-13, pag-3, unc-10, cwp-5, cpna-4, flp-8, npr-16, ckk-1, gcy-15, unc-17, snt-7, unc-7, aex-6, tbc-16, eat-4, clip-1, kcnl-2, gar-1, acr-12, sol-1, tbc-18, mod-1, flp-12, rab-37, flp-21,
lgc-4, flp-1, unc-77, ncx-4, trp-2, mec-9, glc-3, qui-1, mec-18, twnk-1, flp-17, mec-1, lgc-38, sulp-1, klu-1, lgc-58, cho-1, flp-11, pde-1, rga-6, lgc-41, snt-1, daf-4, unc-104, unc-2,
ubc-21, rbf-1, cdka-1, nhr-6, unc-58, snt-4, ida-1, tyra-3, tbc-8, cha-1, unc-14, ckr-2, unc-31, acy-1, sta-1, gnrr-4, unc-79, ceh-24, unc-64, kvs-1, aat-5, acr-19, daf-5, aex-3, K11H12.9,
scd-2, sbt-1, F10E7.9, twk-43, gpcp-1, dgk-1, unc-9, glr-1, F54C9.7, nmr-1, daf-37, klu-2, trk-1, lron-14, egl-2, ncx-5, ccb-1, npr-17, cmk-1, snn-1, rgs-1, egl-36, unc-47, dop-5, flp-7,
twk-29, syd-1, unc-18, twk-17, C09G1.4, flp-9, marc-5, pde-3, daf-19, M03C11.1, tmc-1, jnk-1, gcy-18, npr-18, tyra-2, unc-80, madd-4, nlp-1, gar-3, ser-2, ser-4, npr-27, ubc-17, lite-1, plc-1,
acy-2, olrn-1, pde-4, mec-17, dyn-1, pdfr-1, npr-3, abts-1, gpa-2, unc-36, ist-1, snt-3, lad-2, unc-13, frm-3, sad-1, cat-1, unc-41, snet-1, gpa-7, amt-3, ptl-1, flp-3, lgc-56, tom-1,
lgc-57, sng-1, tag-180, kin-1, irk-3, lgc-39, glr-5, unc-103, che-12, unc-86, daf-38, ptp-3, gpa-3, capa-1, camt-1, nlp-14, egl-47, mapk-15, egl-21, gbb-2, abts-3, gbb-1, dop-2, unc-25, odr-10,
dop-3, trp-1, mec-4, avr-14, glr-3, cab-1, cpna-5, daf-7, acr-15, lgc-46, F21D12.3, flp-18, K09E9.4, rab-3, bug-1, rimb-1, mgl-3, gar-2, cal-4, dop-1, acc-4, nca-2, mec-7, ceh-23, lim-4
